Gene list: cell-cell junction assembly
Species: Homo sapiens
Database: Harmonizome dataset GO Biological Process Annotations 2023
Description: The aggregation, arrangement and bonding together of a set of components to form a junction between cells. (Gene Ontology, GO_0007043)
Link: http://amigo.geneontology.org/amigo/term/GO_0007043
Set type: biological process
Association: gene-biological process associations from curated gene annotations
Measurement: association by literature curation

Genes (72):
ACTB, ACTG1, ARVCF, CD9, CDH1, CDH10, CDH11, CDH12, CDH13, CDH15, CDH17, CDH18, CDH2, CDH22, CDH26, CDH3, CDH4, CDH5, CDH6, CDH7, CDH8, CDH9, CDHR3, CLDN11, CLDN12,
CLDN5, CNTNAP1, CTNNA1, CTNNB1, CTNND1, CTNND2, DCHS1, DSG1, EPB41L3, FBF1, FLCN, FSCN1, GJA1, GJA4, GJA5, GJB1, GJB2, GJB6, GJC1, GJD3, JAM3, JUP, LIM2, MPDZ, PAK2,
PARD6B, PATJ, PCDHGB4, PIP5K1C, PKN2, PKP1, PKP2, PKP3, PKP4, PRKCA, RAMP2, RHOA, RHOC, SMAD7, TBCD, TJP1, TLN1, TLN2, TRPV4, VCL, WDR1, ZNF703
